# rhizomelic limb shortening with dysmorphic features

Organism: Homo sapiens
Source: GenCC gene-disease validity submissions

Genes (1):
- PKDCC (protein kinase domain containing, cytoplasmic): strong (autosomal recessive, Ambry Genetics); strong (autosomal recessive, Labcorp Genetics (formerly Invitae)) PMID:19097194 PMID:30478137; strong (autosomal recessive, PanelApp Australia) PMID:19097194 PMID:30478137; moderate (autosomal recessive, G2P) PMID:30478137 PMID:36896672

Identifier: MONDO:0032935
